Organism: Mus musculus
Source: Mouse Genome Informatics, Mammalian Phenotype annotations of single-gene genotypes

Genes whose perturbation gives this phenotype (1):
- Vrk2 (vaccinia related kinase 2): Vrk2<em9Gpt>/Vrk2<em9Gpt> PMID:37452335

Further genes annotated to more specific terms (49):
- Adcy1 (adenylate cyclase 1)
- Add2 (adducin 2)
- Adgrb1 (adhesion G protein-coupled receptor B1)
- Bdnf (brain derived neurotrophic factor)
- Caln1 (calneuron 1)
- Cdh2 (cadherin 2)
- Clcn3 (chloride channel, voltage-sensitive 3)
- Clip2 (CAP-GLY domain containing linker protein 2)
- Cpne6 (copine VI)
- Dbn1 (drebrin 1)
- Dpysl4 (dihydropyrimidinase-like 4)
- Ehmt1 (euchromatic histone methyltransferase 1)
- Elfn1 (leucine rich repeat and fibronectin type III, extracellular 1)
- Fmr1 (fragile X messenger ribonucleoprotein 1)
- Ftsj1 (FtsJ RNA 2'-O-methyltransferase 1)
- Gria1 (glutamate receptor, ionotropic, AMPA1 (alpha 1))
- Gria2 (glutamate receptor, ionotropic, AMPA2 (alpha 2))
- Grin2b (glutamate receptor, ionotropic, NMDA2B (epsilon 2))
- Grn (granulin)
- Jade2 (jade family PHD finger 2)
- Kif17 (kinesin family member 17)
- Kif3b (kinesin family member 3B)
- Ksr1 (kinase suppressor of ras 1)
- Map6 (microtubule-associated protein 6)
- Mbnl2 (muscleblind like splicing factor 2)
- Mtnr1b (melatonin receptor 1B)
- Nlgn3 (neuroligin 3)
- Nr2f1 (nuclear receptor subfamily 2, group F, member 1)
- Nrgn (neurogranin)
- Nsmf (NMDA receptor synaptonuclear signaling and neuronal migration factor)
- Ntrk2 (neurotrophic tyrosine kinase, receptor, type 2)
- Pick1 (protein interacting with C kinase 1)
- Pip5k1c (phosphatidylinositol-4-phosphate 5-kinase, type 1 gamma)
- Plat (plasminogen activator, tissue)
- Rasgrf1 (RAS protein-specific guanine nucleotide-releasing factor 1)
- Rbfox3 (RNA binding protein, fox-1 homolog (C. elegans) 3)
- Rims1 (regulating synaptic membrane exocytosis 1)
- Shank3 (SH3 and multiple ankyrin repeat domains 3)
- Srcin1 (SRC kinase signaling inhibitor 1)
- Stx1a (syntaxin 1A (brain))
- Syngap1 (synaptic Ras GTPase activating protein 1 homolog (rat))
- Syngr1 (synaptogyrin 1)
- Thrb (thyroid hormone receptor beta)
- Tnc (tenascin C)
- Trmt10a (tRNA methyltransferase 10A)
- Usp14 (ubiquitin specific peptidase 14)
- Vldlr (very low density lipoprotein receptor)
- Ythdf1 (YTH N6-methyladenosine RNA binding protein 1)
- Zdhhc7 (zinc finger, DHHC domain containing 7)

Phenotype: impaired synaptic physiology
any functional impairment of a synapse
Identifier: MP:0021010
Synonyms: impaired synapse function; synaptic dysfunction
Parent terms: is a abnormal synaptic physiology
Child terms with annotated genes: impaired synaptic plasticity (49)
